Endothelial cell, Blood
Mus musculus, CellMarker 2.0

Cell Ontology: CL:0000115
Papers: Targeting epigenetics and non-coding RNAs in atherosclerosis: from mechanisms to therapeutics. Pharmacology & therapeutics 2019 (PMID 30439455) | NK cell recruitment limits tissue damage during an enteric helminth infection. Mucosal immunology 2019 (PMID 31776431) | Colon stroma mediates an inflammation-driven fibroblastic response controlling matrix remodeling and healing. PLoS biology 2022 (PMID 35085231) | Single-Cell RNA Sequencing Reveals Renal Endothelium Heterogeneity and Metabolic Adaptation to Water Deprivation. Journal of the American Society of Nephrology : JASN 2019 (PMID 31818909) | Cell-specific alterations in Pitx32 regulatory landscape activation caused by the loss of a single enhancer. Nature communications 2021 (PMID 34903763)
Tissue: Blood
Condition: normal

Marker genes (16):
- Vegfa (vascular endothelial growth factor A): experiment (PMID 31776431)
- Pecam1 (platelet/endothelial cell adhesion molecule 1): experiment (PMID 31818909)
- Vegfc (vascular endothelial growth factor C): experiment (PMID 31776431)
- Sox17 (SRY (sex determining region Y)-box 17): experiment (PMID 31818909)
- Ifng (interferon gamma): experiment (PMID 31776431)
- Vwf (Von Willebrand factor): experiment (PMID 30439455)
- Nr2f2 (nuclear receptor subfamily 2, group F, member 2): experiment (PMID 31818909)
- Tgfb3 (transforming growth factor, beta 3): experiment (PMID 31776431)
- Plvap (plasmalemma vesicle associated protein): experiment (PMID 31818909)
- Cldn5 (claudin 5): experiment (PMID 34903763)
- Icam2 (intercellular adhesion molecule 2): experiment (PMID 31818909)
- Kdr (kinase insert domain protein receptor): experiment (PMID 31818909)
- Fxyd6 (FXYD domain-containing ion transport regulator 6): experiment (PMID 31818909)
- Cdh5 (cadherin 5): experiment (PMID 31818909, 34903763)
- Eng (endoglin): reported as CD105; experiment (PMID 31818909)
- Fbln5 (fibulin 5): experiment (PMID 31818909)
